Drugs and their targets in the Therapeutic Target Database (DSigDB)
Organism: Homo sapiens

CHEMBL219273: inhibitor of STS
CHEMBL63345: inhibitor of STS
Benzoxamate: inhibitor of STS
CHEMBL67175: inhibitor of STS
CHEMBL228317: inhibitor of STS
CHEMBL349091: inhibitor of STS
CHEMBL220493: inhibitor of STS
2-Amino-3-Oxo-4-Sulfo-Butyric Acid: inhibitor of STS
CHEMBL65399: inhibitor of STS
CHEMBL434211: inhibitor of STS
CHEMBL306782: inhibitor of STS
MHL cyclohexylthiosemicarbazone: inhibitor of STS
CHEMBL304708: inhibitor of STS
CHEMBL78282: inhibitor of STS
CHEMBL77121: inhibitor of STS
CHEMBL229010: inhibitor of STS
CHEMBL425287: inhibitor of STS
CHEMBL387708: inhibitor of STS
CHEMBL63504: inhibitor of STS
CHEMBL63838: inhibitor of STS
CHEMBL333727: inhibitor of STS
CHEMBL592320: inhibitor of STS
CHEMBL221802: inhibitor of STS
CHEMBL63397: inhibitor of STS
CHEMBL65204: inhibitor of STS
CHEMBL421505: inhibitor of STS
CHEMBL305077: inhibitor of STS
CHEMBL420395: inhibitor of STS
CHEMBL76374: inhibitor of STS
CHEMBL65211: inhibitor of STS
CHEMBL155465: inhibitor of STS
CHEMBL137692: inhibitor of STS
Brivaracetam: inhibitor of SV2A; drug s of SV2A
Seletracetam: drug s of SV2A
CHEMBL343071: inhibitor of SYK
Fostamatinib disodium: inhibitor of SYK; drug s of SYK
GS-9973: drug s of SYK
Fostamatinib: inhibitor of SYK; drug s of SYK
Casopitant: antagonist of TACR1; drug s of TACR1
Phenylalanine amide: inhibitor of TACR1
